POU5F1 18692474 ChIP-Seq MESCs Mouse
Mus musculus, Enrichr library ChEA 2022

Study: PMID:18692474
Set type: target genes near binding peaks of a transcription factor in ChIP experiments
Resource: https://maayanlab.cloud/chea3/

Genes (3012):
Crtc2, Fchsd2, Supt3, Lap3, Aldh3a1, Mtmr12, Kif21a, Tsnaxip1, Msx2, Itgb8, Cd2ap, Pias4, Tapbp, Sec23a, Tjp3, Shc1, Stat3, Agpat3, Cep78, Chd2, Fbxl18, Smarcd1, Cox7a1, Fbxl3, Ppm1f,
Chmp5, Tsnax, Serbp1, Slc35a5, Dhx37, Dido1, Camta2, Hdac1, Pla2g10, Nsfl1c, Hes6, Iqgap1, Raf1, Slc6a6, Atcay, Mthfr, B3gnt4, Zkscan3, Foxd1, Ccnd1, Mrps31, Stac2, Twf2, Rpl22, Irf2bp1,
Kcng4, Gal3st3, Lmx1b, Art5, Laptm4b, Fzd8, Ak5, Socs3, Tmod3, Kbtbd8, Prdx4, Lsm10, Sirpa, Slc23a2, Pfkm, Angptl6, Mrpl39, Tns3, Mcf2, Praf2, L2hgdh, Pgls, Otx1, Tbc1d24, Gfod1,
Olfml3, Gsta3, Ilf3, Nfib, Zbtb17, Rpl9, Becn1, Rcor1, Gdf5, Setx, Arid5b, Htra2, Coro6, Pfkp, Hoxd13, Irf6, Sbk1, Zfand2a, Spp1, Aup1, Spag6, Trib3, Ostf1, Npm2, Agrp,
Myef2, Trim46, Foxb1, Dpep3, Scn2b, Fyttd1, Caln1, Zcchc3, Aldh4a1, Epb41l1, Klf9, Sertad2, Bcs1l, Sulf2, Smpd3, Pip5k1b, Lrrc25, Zwint, Eya1, Cdc42se2, Tnrc6c, Junb, Mbnl2, Ube2b, Hectd3,
Ebf3, Zscan22, Snupn, Abcd4, Cldn5, Ddx5, Abl2, Rnaseh2a, Lif, Hira, Tgfbrap1, Ube2h, Pif1, Ccdc124, Smg5, Arhgap22, Nanp, Sdcbp2, Kcnip3, Gpr50, Capzb, Psip1, Yod1, Tex9, Ptprf,
Trim36, Mybl2, Neurog1, Ptpn21, Ext1, Tnfrsf1b, L1td1, Mybph, Scn1a, Hcrt, Snx4, Arhgef19, Ovca2, Crebl2, Lzic, Slc25a3, Gpr37l1, Chac1, Efhd1, Pigh, Racgap1, Pdzd4, Prss22, Cast, Has3,
Slc9a2, Tmem69, Dffa, Dus1l, Muc4, Lmbr1, Asxl2, Zc3h8, Tbc1d15, Zmym6, Tmem37, Bmf, Chchd4, Pdzk1, Slc38a4, Tmem79, Frmd6, Lpp, Mphosph6, Rhog, Azi2, Bmpr1a, Vezf1, Saa4, Thoc1,
Rps17, Gprin1, Pelo, Atp6v0a4, Ahcy, Zfp64, Pecam1, Bdnf, Rpusd4, Fsd2, Tcf3, Ldb1, Taf5, Fbxw11, Hexb, Rps3a1, Csnk1e, Pdgfa, Cfb, Slc25a43, Pacsin1, Cd14, Hspa1b, Lrrc28, Zfp42,
Fryl, Fnbp4, Rpl3, Nedd4l, Tomm20, Efna4, Dll1, Trpm4, Slc35f2, Evc, Mtfr1, Tcea3, Frs3, Acoxl, Csnk2a1, Chmp1b, Cul2, Dgcr2, Unc13a, Irx2, Sncb, Gng4, Rhpn2, Gba2, Chordc1,
Calb2, Mbtps2, Nnat, Ramp2, Zc3h3, Pim1, Ormdl3, Glt1d1, Stag1, Snrpd3, Acot9, Leo1, Mn1, Rabgap1l, Abcg2, Kncn, Sestd1, Polq, Mnt, Fnbp1l, Limk1, Mcam, Mapk15, Inha, Gtf2a1,
Hells, Nod1, Rbl1, Sfrp2, Parn, Tbcd, Cables2, Mrfap1, Ppp2r5b, Mrpl40, Srp19, Rab4a, Srgap3, Kif11, Ctnna3, Spic, Clybl, Astn1, Six2, Eif2b4, Hyal3, FUT10, Atp6v1g3, Cox7a2l, Ccdc77,
Pdlim3, Rab13, Man1b1, Fzd5, Ppp2r2d, Atxn1, Unc5cl, Ptgis, Stag3, Abcf1, Tob2, Smpdl3b, Uqcrc1, Prox2, Kbtbd3, Hoxc6, Atp2b2, Eef1a1, Cxxc5, Rpl8, Amt, Arid2, Dnajc6, Ascl2, Notch4,
Tmc5, Ptov1, Rhof, Ptger1, Slc30a2, Ezh1, Arhgap1, Nln, Plaur, Klhdc7a, Ap3s2, Apobec1, Plekha3, Emb, Nav1, Tsen54, Pafah1b3, Slc4a9, Zbtb41, Cdk3, Bcor, Kcnmb2, Vegfc, Fbxl15, Spr,
Dpagt1, Fgfr4, Tbc1d25, Epha1, Ankrd52, Gorasp2, Zfp1, Duox2, Chd7, B4galt5, Mcl1, Ptpn13, Mkrn3, Iqgap3, Nudt21, Sac3d1, Mtnr1a, Eppk1, Ncf1, Itgb3, Lima1, Sox12, Tep1, Mpzl1, Rpp14,
Jtb, Pdia6, Rpe, Slc29a3, Tmem53, Igfbpl1, Rsbn1, Lmbrd2, Slc35e3, Krtap5-5, Lgi2, Zdhhc18, Six3, Bcl3, Zc3h6, Fdft1, Calm1, Clcn3, Rhob, Insm1, B3galnt2, Plscr1, Hexa, Ncam1, Snrpb2,
Cenpm, Atp1a2, Ddc, Dock6, Lrrtm3, Pitpnc1, Cfp, Rab38, Tbc1d10b, Csnk1g2, Pop4, Pdpn, Popdc3, Fbxo32, Znhit3, Aoc2, Prodh2, Nt5dc3, Dhx33, Lmtk2, Mcrs1, Arrdc3, Csn3, Ly6g6d, Rgs16,
Fzd7, Cldn19, Golph3, Kpnb1, Timd4, Slco4a1, Galm, Mybl1, Card11, Cd22, Ctdsp2, Rttn, Arhgap21, Cyp26b1, Ddx46, Caskin2, Rif1, Kcnj16, Slc39a3, Atp11a, Hoxc12, Pfkfb2, Nucks1, Csde1, Tor3a,
Ppcdc, Tmprss5, Lnpep, Rab12, Nin, Abi1, Tas1r1, Cryab, Rpl41, Cntfr, DUSP13, Tshz2, Nt5c2, Slc44a2, Etv5, Vps52, Csrp1, Parp2, Ptges2, Banp, Pspn, Nrip1, Fgd5, Sap30, Flnb,
Setd7, Egln3, Gfm2, Mrps35, Dhx35, Armc1, Fgl2, Igf2bp1, Hoxb1, Birc2, Txnl4b, Pdcd7, Pcyox1, Pcdhga1, Msh5, Ptpn18, Fem1b, Ankrd10, Stx3, Madd, Purb, Galk2, Slc38a1, Moap1, Npepps,
Cryba2, Dpf3, Lrch4, Mettl5, Schip1, Syk, Cox10, Ahdc1, Lypd3, Gpx1, Rad51, Slc41a2, Rest, G6pc2, Rpl5, Rpl31, Map2k4, Hoxb13, Syt10, Cox18, Stx18, Acsbg2, Sez6, Lrrc46, Pum1,
Setd5, Nr1h3, Gck, Trim8, Dennd1a, Mta2, Cnot10, Tgfbr3, Sox11, Slc39a10, Ifnar1, Actl6a, Acss1, Sf3b5, Eef1b2, Polr2e, Mmp11, Nphp1, Ass1, Pou5f1, Ldhal6b, Tra2a, Tef, Tex19.1, Bcl2l14,
Kcmf1, Slc1a3, Tbc1d9, Eif2b5, Tfb1m, Aph1a, Casp2, Chd9, Jag1, Zfp36l1, Fmnl3, Snx13, Add2, Msln, Ubl3, Setd1a, Stam, Anxa7, Pitx2, Crmp1, Wee1, Rps18, Aasdhppt, Sms, Itgb3bp,
Slc19a3, Nufip2, Nlrc4, Rps6ka2, Dalrd3, Usp44, Jag2, Xpa, Sugt1, Foxj2, Ifrd2, Epas1, Abcf2, Dync1i2, Nme1, Pkn2, Acad11, Plxna2, Bub1, Trim2, Ndufa13, Cirbp, Pbx3, Raph1, Cd68,
Tyro3, Dgka, Enpp6, Plekha1, Nwd1, Rpl23a, Hivep3, Tars2, Nup54, Ufm1, Rras, Alpk3, P2rx2, Vangl1, Mobp, Actb, Nkiras2, Gtf2f2, Nr5a2, Tex2, Phlda3, Snx11, Sh3rf2, Usp49, Dmtn,
Ptgs1, Klf3, Psd, Hyal2, Gtf3c3, Cda, Cacna1c, Gjb5, Cdh5, Xkr9, Adk, Rpa2, Dnmt3b, Ei24, Mrpl34, Sp2, Rab5b, Myc, Nol3, Ube2e1, Arhgap18, Patz1, Otub1, Hmgb3, Rfx2, Zbtb40,
Insl3, Dusp6, Tubb3, Eif4a1, Tm7sf3, Chrna5, Col25a1, Atn1, Aire, Steap2, Ripply1, Mcf2l, Arsa, Ccdc126, Phip, Dhrs13, Kifc1, Rexo4, Adrb3, Intu, Rpap1, Dpys, Nxph1, Mrpl45, Rbm17,
Dtwd2, Dusp1, Yif1a, Rtp4, Rffl, Cldn12, Stat2, Rusc2, Sfrp1, Rdh13, Rapgef1, Tbx3, Zbtb7a, Lzts2, Myf5, Vangl2, Acot1, Pcdh1, Gstt2, Cbl, Zcwpw1, Dazap2, Cdipt, Setd1b, Gpa33,
Yrdc, Depdc7, Sil1, Tmem54, Smarcd2, Dnajc11, Pcdh8, Isg20l2, Zbtb37, Slc37a1, Bcl11a, Bbs2, Lgmn, Kctd6, Mat2b, Zbed3, Slc1a2, Lasp1, Gpc2, Dlgap4, Xrcc5, Ifitm2, Saxo6, Banf1, Mylk,
Nf2, Cd274, Phospho2, Trim27, Parp9, Znhit2, Vps72, Nqo2, Mrps15, Dll3, Cerkl, Mcm4, Ltbr, Cog1, Gsn, Epc2, Sertad3, Nicn1, Cflar, Neurog3, Calr, Palmd, Ifit1, Rrm1, C1qtnf9,
Spag9, Hoxb2, Capn1, Wdr55, Slc5a1, Nfat5, Ift172, Thap2, Ppil4, Them4, Syt11, Tmem63a, Upp1, Cox5a, Kif24, Foxh1, Cd2bp2, Hint3, Tspan17, Drg2, Tmem40, Supt6, Mesp2, Npas3, Manea,
Dab1, Ptger2, Tec, Stk38l, Hspb2, Mbd3, Mlkl, Slc12a6, Ptprg, Rusc1, Dctn1, Kcnt2, Kcnc3, Creb3, Cntd1, Zyg11b, Klhl21, Rbl2, Kif14, Uchl1, Rhd, Golga4, Enah, Ttpa, Surf6,
Gprc5b, Mogat1, Mkks, Larp7, Traf3ip2, Cbr3, Mtif3, Sall3, Scrn2, Fgf17, Slc33a1, Pwp1, Sox13, Trim34a, Arhgap23, Hipk1, Gngt2, Armc5, Clec12a, Bcat1, Slco2a1, Ywhaq, Slc9a8, Sema3e, Fundc1,
Dnajc7, Shroom3, Ogfod1, Nol9, Clip3, Cnn3, Nodal, Twsg1, Entpd6, Kifc3, Hbegf, Cdc42ep3, Ubl7, Xkr5, Duox1, Ttll3, Trak1, Rpl13a, Trim25, Grik3, Ncaph, Slc16a11, Osbpl6, Hexim1, Cdh13,
Lgals9, Osbpl2, Frat2, Abi3, Fbxo27, Etv4, Tubb2b, Cnnm3, Fbxo5, Rbm28, Ppp2r5d, Trip10, Gosr1, Rgma, Senp2, Rnase9, Mttp, Ppp1r15b, Prdm14, Fbxl19, Il12b, Mfsd1, Mapkap1, Nkx6-2, Hint1,
Hexim2, E2f4, Lyplal1, Hmgb2, Zfhx2, Pigo, Kif5a, Tubg2, Ptbp2, Commd3, Txndc12, Eif2d, Rnf41, Mrpl49, Higd2a, Dusp5, Rbpms2, Smarca2, Pex13, Ndrg4, Fgfr1, Nf1, Bnip2, Zc3hc1, Lnx1,
Glud1, Dscam, Nfatc2ip, Gjb4, Ddost, Abca6, Tmem39b, Ntng1, Ube2s, Fhod3, Senp1, Myo18a, Parp16, Top3b, Il2, Cacng2, Kcna7, Fau, Ttyh2, Slc12a2, Slc20a2, Atp6v1g2, Nkx2-4, Gpd2, Ptprt,
Cep57, Ash2l, Sparcl1, Tmc7, Plod1, Rap1b, Rfc5, Ldlr, Ube2t, Prep, Klhl34, Rpl7a, Slc45a4, Il6st, Mapk4, Naca, Tomm7, Rxra, Pcgf2, Alkbh7, Fbxo22, Tcf19, Nudcd3, Ppt1, Hat1,
Tbx15, Ccdc63, Gnb4, Ogfr, Ttc24, Birc6, Mad1l1, Epn2, Gtf2b, Armc6, Pkmyt1, Cdh10, Snx12, Slc13a2, Cripto, Akap1, Pdss2, Tst, Sema6c, G0s2, Slc16a6, Ddx42, Lipg, St7, Ywhag,
Cidec, Abcg1, Il17re, Raver1, Ephb2, Aldh2, Fa2h, Faah, Lama5, Gsc, Pafah2, Ybx1, Igfals, Farsb, Neurod1, Mtus1, Klk15, Nup153, Gnb3, Actn1, Pmaip1, Clpp, Cog3, Inhbc, Dpp4, Sprr2b,
Sf3b2, Mgat5b, Atp1a1, Camkk2, Slc7a3, Arhgef10, Sall2, Podxl, Ywhaz, Abcc4, Ralbp1, Mpdu1, Cyp11a1, Gipc1, Stk11, Samd8, Agpat2, Pbk, Ptch1, Gmpr2, Wdr44, Slc25a1, Plcd3, Frem2, Ctnnb1,
Prpf19, Mettl6, Nrgn, Pelp1, Grik4, Pfkl, Atf6, Ing4, Itga1, Gas1, Mlh3, Aanat, Nmu, Mon2, Uck2, Lrrc7, Nid2, Pemt, Chmp2a, Art1, Def6, Sp3, Fbxw10, Frat1, Adora2b,
Rnd3, Tmsb10, Tsc2, Stambpl1, Sp1, Paox, Abcc12, Tmem121, Slc25a19, Eny2, Rab8b, Zbtb38, Aldh16a1, Cdh6, Fkbp7, Pura, Klhdc4, Pnp, Wdr6, Zbtb22, Rnf10, Fkbp4, Atpaf2, Gk5, Slc16a3,
Uspl1, Mrps18b, Hook2, Abl1, Med18, Tmem139, Spint4, Pipox, Gabarap, Gapdh, Tmeff1, Rtn4, Atp10a, Stk40, Kif13b, Pard6a, Prpf3, Grm6, Rad21, Snx16, Gckr, Ank3, Ap2m1, Slc25a41, Rrp15,
Mtch1, Timp1, Prepl, Lcmt1, Slc44a4, Ankrd13b, Cept1, Iqck, Ier3, B4galt7, Plcg2, Abhd8, Vps25, Galr2, Capns1, Dhx38, Entpd1, Sgce, Dmc1, Pcdhga12, Zbtb6, Hbp1, Tnfsf13, Ecd, Plekha7,
Tfdp1, Tor1b, Tbx4, Pccb, Pim3, Dtx1, Jagn1, Flot1, Seh1l, B3galt4, Trp53, Smarcal1, Hadh, Sfrp4, Irgq, Itpk1, Atad2, Tnip1, Tarbp2, Fbxo46, Pax7, Ncoa5, Plekha4, Rad23a, Tbc1d17,
Dffb, Tulp1, Scpep1, Pdcl2, Kctd2, Sephs1, Mdm4, Kif18a, Lrrn2, Gabrg1, Ccdc83, Camk1g, Sfxn1, Prox1, Hal, Dtl, Rps16, Ranbp1, Aurkc, Npas4, Jakmip1, Nfkbil1, Tmco4, Lrrc40, Aif1,
Slc25a36, Chrna1, Ung, Spata3, Ppp1r16a, Kpna2, Vpreb1a, Mgat4c, Meig1, Nanog, Nefl, Cfl1, Zbtb44, Cacnb4, Impa2, Btrc, Tmbim1, Ttl, Klf2, Nfu1, Zfpl1, Cdca2, Rps19, Il18bp, Hpca,
Arid1a, Saa1, Sf3a3, Mrpl30, Pld3, Armcx1, Ccnc, Slc25a40, Epb41l4a, Igsf8, Apoc3, Utf1, Vit, Nt5e, Kif13a, Mocos, Ifitm1, Lims1, Gstm3, Rbbp7, Ccr6, Ctbp2, Tle4, Cacybp, Meis1,
Zscan10, Rhou, Slmap, Gabpb2, Arih2, Alg9, Tmem51, Prkab1, Cdca7, Gjb3, Sh3kbp1, Kctd18, Igf2bp3, Dlx1, Uhrf2, Icmt, Upk1a, Kcnip2, Ttn, Ccnyl1, Cnga4, Gmppa, Myh9, Arpc3, Emg1,
Sall4, Syt14, Crocc, Slc16a5, Bcl2, Spef1, Id2, Urm1, Krt12, Cdca4, Cd47, Mrpl21, Ankrd44, Il12rb1, Npm1, Nfs1, Fpgs, Nudt9, Card10, Gpr141, Itpr1, Cnr2, Jak3, Irgm1, Rragd,
Asb1, St3gal4, Cbx1, Ina, Aurkb, Calca, Brca1, Dlst, Mrps18c, Dync1h1, Setd4, Pde7a, Nkx2-2, Tesk2, Otx2, Gpaa1, Cryzl1, Trerf1, Rhoh, Snurf, Rnf182, Sec22b, Pdgfc, Fbxl5, Vrk1,
Phf13, Camk2b, Nmur1, St6gal1, Cacnb3, Polr3gl, Lyrm7, Sp9, Nxn, Zfp36, Apoe, Acp6, Det1, Trmt5, Zc3h11a, Iscu, Pik3r4, Slc26a2, Rfng, Spire2, Tac4, Mrpl4, Slc12a9, Zmynd10, Nit2,
Kctd4, Gatad2a, Pafah1b1, Psat1, Map3k12, Gga2, Smpd4, Rps4x, Cdsn, Ncbp2, Helb, Klhl26, Brd2, Mib2, Spats1, Nrbf2, Hmgcr, Prpf4b, Dctn6, Eml1, Irak1bp1, Prkrip1, Narf, Crygc, Fhit,
Trib1, Cks2, Acsl6, Rev3l, Gtf2h2, Btbd9, Pphln1, Dcun1d5, Sdf2, Klf6, Elavl2, Ptprs, Rerg, Gmnn, Paics, Leng9, Ppih, Rpia, Mtrf1l, Zc3h12a, Prmt3, Ddx19b, Flot2, Lhx5, Lamc3,
Cdc42se1, Ube2m, Gemin6, Fut9, Fgd4, Bcl2l11, Ube2j2, Zmym1, Hspa8, Sesn1, Kpna3, Ppard, Tgif2, Elmo1, Taf12, Lcorl, Dip2b, Fgfr2, Pllp, Pax2, Jarid2, Zap70, Ascc2, Arhgef1, Prdx2,
Gja1, F13b, Slc15a4, Cyp27a1, Pcolce2, Pgpep1, Susd2, Wdr70, Etv2, Slc1a4, Slc12a4, Unc5b, Tpd52, Sh3bp5, Pgd, Spry2, Plekhg3, Ddx18, Vsig2, Ovol2, Ugcg, Grhl3, Gdi2, Ssx2ip, Tmem135,
Dhrs7b, Pnrc1, Ank2, Gpbp1l1, Gpt2, Cdc16, Prkcz, Plekha2, Phox2a, Osbpl1a, Dgke, Xkr7, Nbr1, Dtna, Sri, Oxtr, Tlr6, Gsk3a, Rad50, Rara, Blcap, Flcn, Fndc1, Bcl6b, Ypel2,
Aqp3, Rpl29, Gabarapl2, Mrpl38, Nup35, Coq5, Tcf7, Qprt, Pttg1ip, Ctsw, Nek2, Abcb8, Orm1, Tinf2, Baiap2l1, Wnt5a, Stmn3, Mmel1, Mapk8ip3, Bcar3, Calr3, Hsf2, Rps27a, Ppp1r14a, Phtf2,
Ddit4, Ebf2, Tmem60, Fbxl13, Actc1, Skp2, Ppp1r9b, Dppa2, Gtf3c5, Ireb2, Ror1, Ror2, Pdhb, Cd6, Slc25a26, Klhdc2, Ttc5, Il17d, Btn2a2, Nr1i3, Slco4c1, Pdpk1, Dync2h1, Prim2, Apoc2, Nsf,
Rps5, Rgs9, Anln, Nptx2, Dhx32, Taf1c, Anp32a, Armc10, Pde6a, Ephb1, Hps3, Ddah2, Krtcap2, Syt7, Prdx6, Pla2g4e, Lix1, Casp9, Acot4, Usp8, Ndufs3, Mbp, Mycn, Xrn2, Rap2b,
Arhgef10l, Ypel5, Stoml2, Flrt3, Klhl13, Slc30a7, Dync1li1, Pde8a, Mbtd1, Slc44a1, F11r, Stk38, C1ql4, Vps28, Kbtbd4, Ap3b2, Ankrd24, Peli3, Arhgap11a, Tbl1xr1, S100pbp, Vps54, Slco5a1, Trappc5, Pex6,
Enc1, Mme, Taar5, Arcn1, Ly6e, Dnajb12, Bace1, Wbp1, Atp10d, Mov10, Gsta4, Gpr19, Actn4, Hspa5, Fnbp1, Coq2, Plekhg2, Med6, Rad18, Trim62, Slc6a5, Fubp3, Mif, Znrf1, Bcat2,
Ccdc14, Rps26, Msh2, Cplx1, Enpp3, Camkv, Slc26a1, Serinc5, Cst3, Ccnd3, Prrx2, Osbpl11, Rock2, Atg3, Vkorc1, Srebf2, Tpx2, Spaca4, Cebpd, Cacna2d1, Cox7a2, Wtap, Crot, Eif4g3, Rbms2,
Map2k1, Cmas, Rfk, Dlx5, Cbx8, Dkkl1, Irf3, Ranbp2, Abcc5, Hk2, Baiap2l2, Inppl1, Cdc25a, Zcchc14, Tcea1, Fgf4, Socs7, Gbp2b, Rgs12, Cops7b, Eno1, Stac3, Lsm4, Appbp2, Uxs1,
Baiap2, Ephx1, Gpr75, Srp14, Itga9, Slc38a2, Iqcc, Muc1, Gimap4, Commd7, Tcp11, Sap30l, Fuz, Ankrd35, Ncor2, Sparc, Saa2, Fgf5, Ints12, Trim44, Slc33a2, Mcm5, Tas1r3, Hoxb4, Nthl1,
Hspa1a, Rab34, Asb6, Fbxo15, Pex14, Mas1, Thumpd3, Rax, Mef2b, Barhl1, Zbtb16, Echdc1, Dqx1, Prom1, Bcar1, Pdcd6, Cpt1a, Plac8, Cdyl, Gls, Gls2, Inpp5d, Alox15, Kcnj6, Spint1, Acvr1b,
Rxfp4, Bcl2l12, Srp68, Sntb2, Tspan32, Apoc4, Gtpbp3, Zic2, Rab8a, Kcnh5, Erh, Lgr4, Ifi30, Rarg, Gnrhr, Map2k7, Sass6, Cit, Dph1, Klf12, Nde1, Numa1, Tnfsf12, P4ha3, Tbxas1,
Usp48, Bahcc1, Psma1, Tnni3, Chrna4, Exosc2, Ubb, Dll4, Pip5k1a, Pip5k1c, Lyrm1, Aebp2, Cga, Psrc1, Ehf, Plekhm1, Ap3m1, Pop7, Pdzd7, Vdac1, Ccdc28b, Ier2, Rpl38, Slc35b2, Baz2a,
Cdkn1a, Dhx8, Frs2, Sox2, Jup, Inmt, Mknk1, Pold3, Kcnj9, Gnb1l, Lrrc2, Phactr3, Trim24, Gpr4, Bach1, Trim13, Zc3hav1l, Pa2g4, Igfbp2, Mrps2, Heatr1, Ercc2, Cdx2, Herc4, Dap3, Dlgap3,
Extl2, Samm50, Ddah1, Dnmt3l, Tekt5, St14, Rcor2, Klhl20, Cd160, Gadd45a, Gpr108, Lemd1, Slc45a1, Thbs2, Tspan14, Olfml2a, Il10, Ptprb, Eif2s2, Smad7, Dok2, Rps14, Mcm10, Rhoa, Chrm4,
Rcc2, Zmpste24, Galr3, Phb2, Thumpd1, Ier5l, Lsm14b, Slc43a1, Gspt1, Slc22a12, Slc39a4, Gli2, Ppp1r11, Prrg4, Gclc, Cbr1, Slc39a2, Adcy1, Hoxc5, Gadd45g, Anxa11, Lonrf2, Akap12, Cry2, Casz1,
Arrdc2, Ticam2, Nup107, Pax9, Slc44a3, Dlc1, Rhobtb2, Frrs1, Aard, Pnpla3, Cdk5rap1, Slc25a20, Polr2a, Set, Ppic, Tnpo2, Pdxp, Cobl, Nfe2l2, Gpr155, Rab23, Slc17a6, Tulp2, Map1lc3b, Arnt,
Eef2, Mafb, Porcn, Nnmt, Slc12a1, Gal3st4, Rbbp5, Bst2, Chi3l1, Bst1, Letmd1, Sdc4, Arhgef18, Gpr179, Fbxl6, Mrps23, Sfmbt1, Sfn, Wdr82, Brd4, Dbf4, Mapk8ip2, Rps20, Slc35d2, Syngr3,
Klf5, Abcb4, Snai3, Nr2f6, Asah2, Dgkq, Ube4a, Slc12a8, Atxn7l3, Sesn2, Ptprj, Zswim4, Ssr2, Wif1, Spry1, Mc3r, Chn1, Psmb3, Hoxa1, Fbxl14, Polr2j, M6pr, Adnp, Ptk7, Arfip1,
Pde4a, Egr2, Fabp1, Slc39a1, Ebf4, Mier3, Mcee, Atp9b, Cmbl, Atad1, Dgkb, Trip6, Efnb2, Hes2, Etnk2, Pknox1, Arhgap28, Stat1, Wwp1, Gtf3a, Six4, Gdf3, Gria3, Ttf1, Gins4,
Nfe2l1, Rps6ka1, Zranb3, Nphs1, Irf1, Dennd2c, Rnf151, Gramd1a, Tomm40l, Ptpn3, Htr3b, Kcnu1, Lmbrd1, Pim2, Fblim1, Cdkl3, Nudt4, Kcnn3, Gcm1, Dedd2, Onecut2, Sbsn, Tsc22d1, Kif15, Slc7a5,
Vps4a, Prap1, Syngr1, Tnfrsf19, Nuak2, Atp1b2, Krt222, Ube2g1, Bcl11b, Rnf13, Phox2b, Ndufv2, Acot7, Homer1, Olig2, Xpo7, Erc1, Cnot3, Atoh1, Nfatc4, Pax6, Scarb2, Xrcc1, Mef2d, Trh,
Ranbp6, Plk3, Zkscan1, Sesn3, Ints7, Ahnak, Hrc, Gng7, Cstf3, Top1, Impdh2, Maf, Drc8, Cth, Noxo1, Pnpla1, Extl1, Usp10, Capn5, Ntrk2, Spred3, Pcf11, Isg15, Tead4, Usp28,
Col9a2, Sstr4, Reps1, Klhl25, Crtac1, She, Nmnat1, Ehd1, Tle3, Tmem39a, Grhl2, Dab2ip, Ogt, Rnase12, Zw10, B3gnt7, Smarcad1, Paqr7, Arhgap24, Pla2g5, Hsp90aa1, Fzd3, Nnt, Myt1, Zfr,
Grm8, Cntnap2, Agmat, Hdac9, Krtdap, Fscn1, Matn3, Fgfbp1, Wsb2, Cbx7, Vps11, Nxt1, Kcnn1, Clec2d, Camk2n1, Cdk5r2, Kcnq2, Rgmb, Atp2a3, Rpl27, Mtmr9, Otop1, Ppm1j, Nudt15, Cox6c,
Rbm34, Bfar, Gcnt2, Nedd4, Polm, Tnrc6b, Elavl3, Ifitm3, Stk39, Tbce, Crygd, Gnas, Rabggta, Tgm2, Sumo1, Tmem131, Zfp57, Map4k4, Rnf44, Atxn2, Zswim1, Tgm3, TPTE2, Mtif2, Dyrk3,
Spin1, Trpm1, Copz2, Urod, Ranbp3, Dapp1, Gnpnat1, Rabep2, Heg1, Prx, Dlx6, Txnip, Arvcf, Prkci, Ruvbl1, Mdc1, Foxd4, Jam3, Nlgn3, Katnal2, Mkrn1, Cox5b, Apoa1, Nolc1, Ucp2,
Ly75, Nudt19, Rpgrip1, Zc3hav1, Sh2d4b, Chfr, Dach1, Prdm16, Ppp1r8, Cgnl1, Gpc4, Nt5dc2, Tmem87b, Tut1, Glra2, Gse1, Carhsp1, Ralgds, Pcid2, Nfia, Golga7, Exosc4, Gng3, Tm9sf4, Plekhf1,
Ak1, Gchfr, Trim71, Acd, Anxa6, Plcb4, Slc12a5, Rnf32, Pnpt1, Mrps24, Canx, Tssk3, Polg, Traip, Prkcsh, Slc15a3, Tia1, Itga5, Enoph1, Arhgap17, Ccl25, Uck1, Coq10a, Eefsec, Slc9a9,
Vps26b, Trim33, Bud13, Wdr45, Spry4, Fah, Aqp9, Ganab, Rab3ip, Tnk2, Itsn1, Mtss1, Klhl5, Usp22, Ckb, Ndufb2, Dnd1, Cfap263, Adam23, Ank1, Hvcn1, Cops5, Atrnl1, Max, Ly86,
Ube2v1, Apoa2, Rcc1, S100g, Fbf1, Dtx3l, Hs3st3b1, Fasn, Pxmp2, Slc25a10, Gng13, Per1, Sos1, Fmr1, Slc35a2, Asxl1, Ephb4, Pcgf6, Mtch2, Parp14, Pramel13, Usp14, Xrn1, Slc12a7, Spred1,
Sstr1, Cckar, Ifitm5, Ints5, Tmed9, Stmn2, Rhoc, Mnat1, Pde1b, Slc1a5, Fgd1, Rab33b, Slc16a2, Slc39a14, Hoxb3, Tmem132d, Mid1, Ipmk, Dcdc2a, Hormad2, Epc1, Thbd, Cysltr1, Aldh1a2, Creld1,
Taf6, Gabrp, Nes, Hs6st1, Sema4b, Plcxd1, Lrrc34, Mb, Lrrc15, Tln1, Nanos3, Coxfa4l2, Dact2, Asb9, Glrx2, Tm4sf1, Ezh2, Hif1an, Wdr47, Aoc3, Klhl7, Mmp20, Mmp25, Cited2, Dixdc1, Mc1r,
Pla2g1b, Pdyn, Ccar1, Yars2, Chrnb3, Map3k7, Cc2d1a, Slc5a11, Mitd1, Shf, Rasgrp1, Zbtb4, Clcn6, Dnajb5, Snai1, Actrt2, Dnajc16, Ap3m2, Syt3, Cdca5, Rgs3, Hspb1, Myo1g, Cds1, Lonrf1,
Scnn1a, Ghrh, Plxdc1, Yes1, Mrpl24, Src, Nudcd1, Pde1a, Fn1, Akt1, Nudt2, Hes1, Pdlim1, Rpl21, Kctd11, Psmc1, Lrp2, Nol7, Wnt8a, Cd2, Agtrap, Prps1, Alkbh2, Sec24d, Tbl1x,
Cd200r1, Vav3, Tmem140, Nlrc3, Bag1, Rabgef1, Ube2o, Coil, Ccr7, Hirip3, Arl15, Etv1, Camk1d, Ggt6, Lmnb1, Pde6d, Mrgpre, Snw1, Hyal1, Kcnrg, Phyh, Ddit3, Slc7a7, Epb41l3, Rtp3,
Marveld3, Gbp5, Duoxa1, Ap3b1, Zdhhc19, Gnai2, Stk25, Mxd4, Apoc1, Hspa1l, Tmem106a, Dnajb6, Fev, Rpp25, Nedd8, Parp1, Luzp1, Mog, Sall1, Onecut1, Sash1, Casq2, Slc1a7, Pomp, Id1,
Kiss1r, Ncor1, Txndc2, Scrib, Smchd1, Tfb2m, Scn5a, Crisp1, Scyl1, Hesx1, Plce1, Prdx1, Cd109, Cpz, Nkx1-2, Arhgef12, Acly, Ddx28, Ubap1, Hoxb7, Chst8, Nob1, Bptf, Fndc8, Nrxn2,
Cdh3, Wasf2, Ms4a10, Rps7, Prpf39, Mfng, Nfatc2, Tnpo3, Grm4, Stau1, Sox15, Slc22a7, Srms, Rbp7, Ggn, Ngfr, Nek9, Pawr, Usf1, Rnf135, Glis2, Pole, Nsmaf, Grtp1, Tram1,
Il17rd, Hk3, Foxp1, Stoml1, Slc9d1, Elavl4, Kcnd3, Nuf2, Aaas, Eya3, Ddx17, Sox7, Spc24, Dmxl1, Rps8, Llgl2, Atf7ip, Rnaseh2b, Duoxa2, Hivep2, Ifngr2, Agpat4, Rad54l, Slc29a1, Uckl1,
Ebi3, Ccny, Scamp3, Dmkn, Pcyt1b, Commd8, Idh3a, Kctd3, Cwf19l2, Slc5a7, Sulf1, Ptpn2, Mtf2, Tbc1d13, Adamts6, Ypel4, Card9, Brwd1, Mea1, Atp6v0d1, Dgkh, Smad6, Ell2, Vgf, Lcor,
Ankrd6, Egr3, Amfr, Abcc1, Ube2d3, Foxa1, Zcrb1, Dppa4, Socs2, Dhx9, Mybbp1a, Spred2, Khsrp, Slc25a4, Fndc3b, Ncoa3, Gna13, Grap2, Loxl4, Pias3, Zmat5, Tmem138, Ss18, Hoxd12, Plekhg5,
Pdk1, Zfp41, Dgkg, Gtpbp6, Lars2, Hes3, Mxi1, Phf12, Sh3gl2, Dcun1d3, Cdx4, Lrrc61, Mesp1, Sftpd, Phf3, Ttc23, Slc3a2, Pcsk1n, Nudt1, Rabggtb, Grsf1, Mrpl10, Zfp82, Wdr27, Cnpy1,
Fbp1, Lysmd3, Rtel1, Trim28, Actr6, Ndufs6, Itgav, Tead3, Phc1, Klhl28, Slc2a3, Ppp2r5c, Slc8a2, Alg8, Kirrel2, Arl4c, Tulp3, Lef1, Dusp12, Abhd11, Hacl2, Il17rc, Ndufaf1, P2ry12, Ifi35,
St3gal2, Baz1b, Tshz3, Dock5, Hsd17b3, Mrpl48, Atg9b, Tuba1a, Exosc6, Psmd7, Rabif, Acsl3, Gipc2, Aqr, Edn2, Tex14, Sec61g, Notch1, Sigirr, Ppp1r9a, Lrrc36, Dysf, Adam19, Ttc1, Tspan11,
Rrm2, Rnf125, Fzd10, Gfer, Lrpap1, Hebp2, Morc1, Hmgcl, Prkdc, Dgkz, Mrpl44, Btf3l4, Pstk, Ptpn6, Cenpt, Tmem98, Lyn, Hoxb6, Fstl5, Rrn3, Pdrg1, Atp6v1f, Rps2, Vamp1, Zbp1,
Tcf4, Lenep, Klf8, Tmem43, Zmat2, Rbm14, Clcc1, Dppa3, Clic1, Rpl22l1, Usp1, Jam2, Eed, Mllt6, Ap2a2, Cspp1, Pcca, Lfng, Scgb3a1, Acbd4, Ldhb, Ebna1bp2, Cdk7, Ppp1r10, Ldhd,
Tacc2, Sphk2, Med25, Dppa5a, Defb1, Usp46, Cep68, Unk, Mat2a, Ugdh, Tnpo1, Lcn2, Kcnk1, Invs, Pou2f3, Ric8b, Slc16a13, Hsd11b2, Ppm1e, Ints10, Mpst, Zbtb20, Akt1s1, Mlxipl, Cdh1,
Iqsec3, Ndufv1, Rps3, Taar6, Cldn2, Ppa1, Idh1, Rapgef5, Rab30, Lsg1, Hhat, Gas7, Ect2, Sacs, Cic, Pacs1, Rpl37a, Nr0b1, Isy1, Hcn4, Frmd4b, Rps21, Gps1, Sdha, Cyb5r1,
Ckmt2, Cald1, Camk2d, Cse1l, Rps19bp1, Chek1, Snrpg, Sox21, Folr2, Pef1, Chd4, Dst, Kif21b, Trem2, Jph2, Ell, Eaf1, Klhdc3, Dclre1c, Hnf4g, Rfx4, Trim40, Tanc2, Ppargc1b, Cltc,
Sorbs1, Poldip3, Fbxo40, Lrch3, Espn, Arid3b, Amotl2, Pik3r2, Cldn4, Acp5, Rbm5, Igsf21, Ccdc57, Hoxd3, Tnfrsf18, Cks1b, Lactb2, Tssk6, Maz, Fndc4, Eef2k, Slc4a8, Dtnb, Avpi1, Ppfibp2,
Cnga3, Stat4, Cachd1, Nherf2, Bscl2, Tspan15, A4galt, Commd4, Rtn4rl1, Elf3, Cdk2ap1, Scgn, Pdss1, Trim26, B4galnt4, Gpc6, Tcf7l2, Cimap1a, Cenpa, Sypl2, Sox4, Hdac2, Sult1a1, Mpnd, Gemin4,
Tdrd3, Lats2, Tceal8, Asb4, Clasp1, Apom, Ralb, Neu3, Scrt1, Srebf1, Ttyh1, Spire1, Ddx52, Hdhd3, Myf6, Fbxo2, Plekhf2, Arrb1, Ndufb10, Gpx4, Sp8, Dnmt3a, B4galt6, Mllt10, Magi1,
Rab2b, Dnttip2, Mcm3ap, Slc25a12, Smtn, Evc2, Efna2, Nfyb, Wwtr1, Scamp5, Rassf1, Srgap1, Tusc1, Smyd2, Fgr, Maml1, Zbtb7b, Cog2, Stra6, Rab4b, Adipor2, Evx1, Kctd5, Atp8b2, Gnat1,
Rps6ka5, B4galt3, Rpl7l1, Pomt1, Rxrg, Plp2, Lypla1, Hck, Mtg1, Opa3, Mrpl51, Prkacb, Ppp2r2b, Dpy19l4, Spop, Kif3a, Zic5, Nhsl1, Ap1g1, Sertad1, Rhbdd2, Slc15a1, Hhip, Neurl2, Uaca,
Adcy3, Pmpcb, Tnfrsf13c, Hoxc13, Tox4, Cfh, Zscan2, Chd5, Peg10, Foxd2, Mbd6, Tmem109, Cxcl14, Cdkl4, Syngr4, Cul4a, Proz, Bmi1, Pou6f1, Lim2, Slc4a11, Rps11, Git1, Fbxl22, Chchd2,
Nat10, Shc4, Tomm40, Dstn, Gpr21, Ntn1, Prcc, Eras, Nfkbia, Slc39a11, Sart3, Cxxc4, Tuba4a, Trim31, Reep3, Islr2, Ndufs7, Gtf2ird2, Msx1, Hoxd11, Ddb1, Idua, Acp2, Pkia, Samd12,
Prss8, Angpt1, Ccdc85b, Ppp1cc, Snrpn, Prtg, Mthfs, Dctn2, Cd38, Acox3, Sod2, Elovl6, Rai14, Lefty2, Cdc14b, Ceacam16, Liph, Adprh, Dkk1, Sh3glb2, Nr6a1, Pml, Drg1, Myot, Casp3,
Kctd9, Ctdsp1, Gip, Dhrs4, Bphl, Snx9, Mphosph10, Foxa2, Wdr1, Map2k3, Gzf1, Mrpl36, Cd300lg, Etaa1, Zbtb34, Commd5, Ddx23, Sec31b, Cidea, Crp, Ehmt1, Kit, Fabp3, Man2c1, Bcl7b, Fibp,
Pih1d1, Sort1, Stim2, Tmem145, Gbf1, Rfx5, Gad1, Tbcel, Usp33, Got2, Sdhb, Apof, Slc26a9, Rpl18, Ndufs1, Aspa, Phf23, Cnot12, Tlx1, Hivep1, Tmem101, Thra, Sox1, Aspscr1, Psen1,
Atxn7l1, Prmt8, Cdx1, Arid3a, Thap11, Tat, Ebf1, Grn, Morc3, Rtn3, Gemin7, Il20ra, Hmbox1, Fos, Mynn, Shprh, Klhl24, Dcp1a, Scube3, Snx17, Stk35, Keap1, Zbed4, Slc6a15, Pex3,
Zfp90, Nudt3, Ssbp3, Ctsf, Rtkn, Slc2a1, Utrn, Mxd3, Atp4a, Cd9, Cfc1, Gbx2, Npc1, Sumo3, Mllt11, Atp7a, Ints6, Tbc1d7, Mrpl12, Tsku, Satb1, Tbrg1, Ulk1, Oaz1, Lias,
Eif4a2, Kif2c, Mafa, Apobec2, Cchcr1, Dusp10, Mus81, Syncrip, Gad2, Nutf2, Hspa2, Skil, Prnd, Mlf2, Dcun1d1, Sox3, Ppp1r12b, Ptk2b, Ccne2, Ccdc12, Hsd11b1, Tcta, Ndufb8, Msh6, Hs6st2,
Wnk4, Mrpl28, Osbpl3, Arl6, Mrm1, Pld4, B4galnt3, Ly6g6c, Ralgps2, Vgll4, Elovl7, Lefty1, Ephx2, Psmd1, Aplp1, Sema6a, Sytl1, Pvr, Snapc3, Nrarp, Ighmbp2, Ctss, Plekhb1, Cldn3, Shkbp1,
Nup155, Qtman, Id3, Lag3, Efhb
